Organism: Homo sapiens
Source: Enrichr library GTEx Tissues V8 2023
Set type: genes expressed above or below average in a tissue or tissue sample
Resource: https://gtexportal.org/home/

Up-regulated or higher (72):
ADAMTS1, ADAMTS3, ADGRG4, ADRB3, ALX1, ATP8B4, BOC, BTG2, CCDC71L, CNGB3, CRISPLD2, CSRNP1, EGR1, EGR3, EMX2, FOS, FOSB, GAS1, GATA2, GATA5, GMNC, HOXA2, HOXA3, HOXA5, HOXA6,
HOXC5, IER2, IGFBP5, IRF2BPL, JUN, JUNB, JUND, KCND1, LCN10, LONRF2, MAMDC2, MEIS3, MYC, NFKBIZ, NGF, NR2F1, NR4A1, OR10G7, OR4C46, OR4D9, OR4X2, OR8H1, OR8H3, OSR2, OVGP1,
PI15, PRAMEF26, PTGIS, RAI2, RARRES1, RERG, RNF122, RSPO1, SAMD11, SCGB1D4, SELE, SERTM1, SLC7A8, SLITRK3, SOCS3, TCF23, TIPE3, TRANK1, TULP1, WT1, ZCCHC12, ZFP36

Set: Fallopian Tube Female 40-49
